# positive regulation of blood vessel endothelial cell proliferation involved in sprouting angiogenesis

Organism: Macaca mulatta
Source: Gene Ontology annotations
Aspect: biological process
Evidence codes: IBA biological aspect of ancestor; IEA electronic annotation; ISS sequence or structural similarity

Any process that activates or increases the frequency, rate or extent of blood vessel endothelial cell proliferation involved in sprouting angiogenesis.

Genes annotated directly (2):
- APLNR (apelin receptor): involved in, IEA; ISS
- JCAD (junctional cadherin 5 associated): involved in, IBA; IEA

Genes annotated directly: involved in, IEA (6):
- AGTR1 (angiotensin II receptor type 1)
- FGFBP1 (fibroblast growth factor binding protein 1)
- PPP1R16B (protein phosphatase 1 regulatory subunit 16B)
- HMOX1 (heme oxygenase 1)
- NUS1 (NUS1 dehydrodolichyl diphosphate synthase subunit)
- GATA2 (GATA binding protein 2)

Identifier: GO:1903589
Synonyms: up regulation of blood vessel endothelial cell proliferation involved in sprouting angiogenesis; up-regulation of blood vessel endothelial cell proliferation involved in sprouting angiogenesis; upregulation of blood vessel endothelial cell proliferation involved in sprouting angiogenesis
Parent terms: is a positive regulation of endothelial cell proliferation; is a regulation of blood vessel endothelial cell proliferation involved in sprouting angiogenesis
Regulates: positively regulates blood vessel endothelial cell proliferation involved in sprouting angiogenesis
